microRNA set: Steroid biosynthesis
Species: Rattus norvegicus
Database: miEAA, KEGG mature

microRNAs (2):
rno-miR-125b-5p, rno-miR-7a-5p
